# positive regulation of acrosomal vesicle exocytosis

Organism: Bos taurus
Source: Gene Ontology annotations
Aspect: biological process
Evidence codes: IEA electronic annotation; ISS sequence or structural similarity

Any process that activates or increases the frequency, rate or extent of acrosomal vesicle exocytosis.

Genes annotated directly (2):
- HYAL3 (hyaluronidase 3): involved in, IEA
- ZP3 (zona pellucida glycoprotein 3): involved in, ISS

Identifier: GO:2000368
Synonyms: positive regulation of acrosome exocytosis
Parent terms: is a positive regulation of calcium ion-dependent exocytosis; is a positive regulation of reproductive process; is a regulation of acrosomal vesicle exocytosis
Regulates: positively regulates acrosomal vesicle exocytosis
